Organism: Aspergillus nidulans FGSC A4
Source: Gene Ontology annotations
Aspect: molecular function
Evidence codes: IEA electronic annotation

Genes annotated directly (2):
- ANIA_03973: enables, IEA
- ANIA_10223: enables, IEA

Further genes annotated to more specific terms (5):
prxA ANIA_04301 ANIA_08080 ANIA_02846 ANIA_03687

GO term: peroxiredoxin activity
Catalysis of the reaction: [protein]-dithol + ROOH = [protein]-disulfide + H2O + ROH.
Identifier: GO:0051920
Synonyms: PRDX activity; Prx activity
Parent terms: is a peroxidase activity
Child terms with annotated genes: thioredoxin-dependent peroxiredoxin activity (5)
